Organism: Homo sapiens
Source: Harmonizome dataset DGIdb Drug Targets 2026
Set type: drug
Association: protein-drug associations by data aggregation and curation
Measurement: association by data aggregation

Genes (56):
PAPOLA, YAP1, DYNC2H1, ACTR2, SLIT1, TBP, SF3B1, BLMH, PLA2G6, TOP2A, PGP, TOP2B, EIF4E, GDF15, NCOA1, METTL3, TNFSF13B, HSPB2, MUC16, AFP, NR4A1, E2F1, ABCC3, IGF2, MYCN,
UGT1A10, GSTM1, NQO1, NCOA3, PLA2G1B, ITGAL, KLK3, XIAP, DDIT3, ATM, ABCC1, TYMS, CHEK1, BCL2, MAPK3, TGFB1, BAX, SLC2A4, ABCG2, SLCO1B1, ALK, FGFR1, TP53, MAPK1, GLP1R,
CYP2C9, CYP2C19, CYP1A2, CYP2D6, CYP3A4, GMNN

Gene set: ETOPOSIDE
A furonaphthodioxole that has formula C29H32O13. (Chemical Entities of Biological Interest Ontology, CHEBI_4911)
Link: https://dgidb.org/results?searchType=drug&searchTerms=ETOPOSIDE
